Set: prostanoid metabolic process
Species: Homo sapiens
Database: Harmonizome dataset GO Biological Process Annotations
Description: The chemical reactions and pathways involving prostanoids, any compound based on or derived from the prostanoate structure. (Gene Ontology, GO_0006692)
Link: http://amigo.geneontology.org/amigo/term/GO:0006692
Set type: biological process
Association: gene-biological process associations from curated gene annotations
Measurement: association by literature curation

Genes (23):
- CYP4F8 (cytochrome P450 family 4 subfamily F member 8)
- MIF (macrophage migration inhibitory factor)
- PTGIS (prostaglandin I2 synthase)
- AKR1C2 (aldo-keto reductase family 1 member C2)
- PTGES (prostaglandin E synthase)
- PTGDS (prostaglandin D2 synthase)
- AKR1C3 (aldo-keto reductase family 1 member C3)
- PDPN (podoplanin)
- PTGS2 (prostaglandin-endoperoxide synthase 2)
- PRXL2B (peroxiredoxin like 2B)
- PTGS1 (prostaglandin-endoperoxide synthase 1)
- PTGR2 (prostaglandin reductase 2)
- PTGES3 (prostaglandin E synthase 3)
- EDN2 (endothelin 2)
- HPGDS (hematopoietic prostaglandin D synthase)
- ACOX1 (acyl-CoA oxidase 1)
- PTGES2 (prostaglandin E synthase 2)
- PNPLA8 (patatin like domain 8, phospholipase A2)
- HPGD (15-hydroxyprostaglandin dehydrogenase)
- PLA2G4F (phospholipase A2 group IVF)
- TNFRSF1A (TNF receptor superfamily member 1A)
- EDN1 (endothelin 1)
- CD74 (CD74 molecule)
